RFX5 (RFX5)
Homo sapiens, Harmonizome dataset NURSA Protein Complexes

Set type: protein complex
Association: protein-protein complex associations by identification of protein in complex recovered using IP-MS
Measurement: protein complex by immuno-precipitation followed by mass spectrometry

Genes (67):
CDC5L HSP90AA1 HSPA9 EEF1A1 HCFC1 FLYWCH2 RABEP2 WDR36 TUBB RBM39 RFXAP HSPA1B CLPP RFX7 HNRNPU HSPA8 GTF3C2 TUBA3E DDX3X KIF23 HSPA1L TOP2B HSP90AB1 DHX15 SFPQ
RFX5 RPS27A NUMA1 CKAP5 HNRNPM RPL29 FNBP4 ELOA DSG1 ARHGEF2 TUBA1B POLR1G CLASP1 TOP2A DHX9 MTA2 RFXANK EIF2S1 HSF1 CLASP2 RPL11 SEPTIN9 DDX17 SF3B3 EPRS1
KPNB1 DDX5 NOLC1 HNRNPK MATR3 KIFC1 SEPTIN2 HSPA5 ACTC1 NF1 RBM15 PUF60 VIM TPX2 RPL10A RPL18 NPM1
